PMC7672319-mmc2.xlsx-Stemness MSigDB62sel gmx-LEE NEURAL CREST STEM CELL DN
Homo sapiens, Enrichr library Rummagene signatures

Study: PMC7672319
Set type: gene sets mined from supplementary tables of open-access papers
Resource: https://rummagene.com/

Labelled down (115):
ACKR3 AGPAT4 ARL4C BCL2 BEGAIN BMP7 BTG3 CA2 CAPN6 CD46 CD82 CD9 CEP290 CHRDL1 CNTNAP2 COCH COL4A5 COL4A6 COL9A3 CREB5 CROT DDB2 DGLUCY DLK1 DMD
DOCK3 DSP DTNA DUSP6 EFEMP1 EFNA1 ELOC EMX2 ENPP4 EPHA2 ETV5 F3 FABP7 FAM107A FBN2 FEZF2 FGF17 FGF8 FJX1 FOS FOXG1 FUT8 FUT9 FZD5 GALNT12
GAS6 GATM GDF15 GRAMD1C HAUS6 HDC HSPA4L HTR2C HTRA1 IGFBP3 LGI1 LGR5 LHX2 LZTFL1 MACF1 MAFF MFAP3L MPPED2 MTUS1 NACA NAV3 NELL2 NOS2 NOTCH1 NPY2R
PALLD PDLIM5 PLAGL1 PLEKHB1 PLK2 PMAIP1 PROM1 PRR16 PRSS23 PSTPIP2 QKI RIPPLY3 SAT1 SIX3 SLC1A4 SLIT2 SMS SORBS2 SOX3 SPART SPON1 SPRY1 SPRY2 SYNE2 TKTL1
TMEM255A TNFRSF10A TNFRSF10B TNFRSF10C TNFRSF10D TRIM24 TTYH1 WASF1 WIF1 WNT5B ZBBX ZIC1 ZMAT3 ZMYM2 ZNF236
